# epinephrine biosynthetic pathway

Organism: Homo sapiens
Source: Rat Genome Database Pathway Ontology annotations
Evidence codes: ISO sequence orthology; TAS traceable author statement

Those metabolic reactions involved in the biosynthesis of epinephrine. Epinephrine is primarily synthesized in adrenal chromaffin cells in response to specific stresses that activate the sympatho-adreno-medullary system.

Genes annotated directly (6):
- DBH (dopamine beta-hydroxylase): TAS PMID:19342614
- DDC (dopa decarboxylase): TAS PMID:19342614
- PNMT (phenylethanolamine N-methyltransferase): TAS PMID:19342614; ISO PMID:7914070
- QDPR (quinoid dihydropteridine reductase): TAS PMID:19342614
- SLC18A2 (solute carrier family 18 member A2): ISO PMID:19903816
- TH (tyrosine hydroxylase): TAS PMID:19342614

Identifier: PW:0000803
Parent terms: is a epinephrine metabolic pathway; is a catecholamine biosynthetic pathway
